Organism: Homo sapiens
Source: ChEA3 tissue library, circulatory
Content: genes co-expressed with the factor in samples of this tissue

Co-expressed genes (300):
RP11-29H23.5, TNS3, VANGL2, MACROH2A2, CACNG7, GLI2, C3, SIPA1L1, PAPPA, COL16A1, GFPT2, ATP13A3, BMPER, LGALS3BP, ADAMTS2, CDH2, CD200, FAM168A, ARHGEF40, RP11-48O20.5, B4GALT1, ADAMTS12, HEG1, GPRC5B, WNK4,
CACNG8, DNAJC22, UST, STRADB, CDK14, COL1A2, DRP2, PCDHGB5, MBOAT2, EMILIN1, MRPL9P1, ATP2C1, FUT8, MACIR, SHOX2, EVC, KLHL5, ST3GAL1, MFAP5, ALDH1A3, NIPA1, RHOBTB3, ALDH1L2, LOXL1, ACO1,
PDC, TEAD3, OSMR, CNTNAP1, GATA6, NFIX, CCDC89, TSHZ3, ROBO1, ADCY7, BACE1, ZHX2, TMTC2, TGFB2, SPATA9, GPR176, PID1, SLC16A2, EDA2R, TGFBI, CREB3L1, ITM2C, JAKMIP3, ASB1, PTGIS,
MSC, DNAI3, SEMA3C, GLIPR1, TUSC3, L3HYPDH, TRIM61, BRSK1, CRMP1, NIPAL1, CALU, FRMPD4, RAB7B, ADORA2B, LGR4, SH3BP1, GLIS3, CYB5R2, SSH1, SHC3, TEAD1, GRAMD2B, FBN1, COL1A1, EFNB3,
TBX3, PRKCI, ZHX3, DENND2B, PRRX1, CAP2, GATA4, MAP1A, DLG5, AKR1C1, MAPRE3, RAB31, NPTN, CLDN12, CLMP, C1QTNF1, C22orf46P, DACT1, TPBG, SEC24D, ATOH8, RTL3, LARP6, EGFR, GSDME,
FN1, ASPH, LIMA1, LAMC1, LRP12, NUDT12, DPYSL3, YAP1, C1S, IRS1, RECK, SNX24, ARHGAP1, HFE, CCDC80, GXYLT2, C6orf89, CDH11, FKBP9, TPST1, COL6A3, NR3C1, CPS1, SDHDP6, NTF4,
HCG4, PTPRJ, WT1, CXCL6, MICAL2, IL1R1, ZFPM2, ARNT2, ADGRB2, PACS1, FKTN, RAB3B, EXT1, ACOX2, LPAR1, RP11-8H2.1, ARHGAP42, APPL2, NFKBIZ, RPSAP41, FZD7, GLYATL1P2, IL33, MXRA8, IGF2R,
DIPK1A, DEPTOR, AP4E1, CAPRIN2, HEPH, RFTN1, MYRF, CCDC136, CFB, KCTD11, MCC, CDH10, FKBP10, ARHGEF25, PAPSS2, SLC2A9, THBS2, CLEC11A, NOTCH2, ARSK, ADD3, TM6SF2, DEPDC7, FSTL1, ALAD,
VDR, EXT2, MRAS, RRAS2, COL3A1, SNX33, KIRREL1, GPC6, STBD1, AC024937.6, LINC02693, HDDC2, AKT2, TMEM87B, BAG2, AC016577.1, NBPF10, AKR1C3, UMAD1, DBH, TAGLN, ANXA5, PIK3R2, B3GNT9, MAP9,
MRC2, AFP, JRKL, BCL9L, BEND3P1, KDELR3, CMTM4, FAS, MFAP3L, SIDT2, SSC5D, FGF2, CXCL1, GUCY2F, P4HA2, MYH13, PDZPH1P, IGFBP6, HS2ST1, SDC3, NHS, HGD, FRS2, DDR2, DOK4,
ADAM9, SLC13A3, HLCS, MAML2, MEIS3, FCF1P3, SLC2A10, MN1, C1R, ZKSCAN7, STK38, OR7E7P, EPG5, LOX, PARVA, SNX30, PPIEL, CHPF, TTPAL, SSX2IP, GALNT2, IL17RD, NEK7, GYS1, COL6A2,
CACNA2D3, AEBP1, SH3PXD2A, HAND2, PRR16, CLCA2, SLC39A6, IFNWP19, FOXD1, VCAN, ACTBL2, STC2, AKR1B10, MPZL1, JKAMP, TRAF3, ZIK1, MAGEE1, ALDH3B1, SOAT2, PRKAB2, PLPP1, PKD2, AFAP1, SYNC

Transcription factor: ZFHX4 (zinc finger homeobox 4)
